Organism: Homo sapiens
Source: Enrichr library Enrichr Users Contributed Lists 2020
Set type: gene lists contributed by users
Resource: https://maayanlab.cloud/Enrichr

Genes (169):
ACAN, ACHE, ACTA2, ADAM19, ADAMTSL3, ADH7, AIM2, ALDH1A3, ALDOB, ALOX15, ANKDD1B, ANTXR1, APBA1, APCDD1, APOA1, APOB, AQP5, ARAP3, ASB11, ASGR2, AVIL, AZGP1, BCAT1, BMP2, BMPER,
BSN, CASP1, CCR1, CDH17, CDH5, CDHR5, CHST3, CLCA1, CLDN18, CLRN3, CNNM1, CNTN2, COL5A1, COL6A1, CPED1, CRISP1, CRISPLD2, CRYBA4, CRYBB1, CSGALNACT1, CTHRC1, CYP1B1, DDX3Y, DIRAS2, DLX2,
EN1, ENPP2, EOMES, ERN2, ESX1, ETNPPL, FNDC5, FOXF2, GAD2, GAS1, GATA4, GATA5, GFRA1, GKN1, GKN2, GNGT2, GPA33, GPNMB, GREM1, GRPR, GSG1, GSTM3, GYPC, HCN4, HLX,
HYDIN, IFITM1, IFITM3, IFNE, IGFBP5, IL33R, KBTBD11, KCNJ2, KDM5D, KLHL1, KRT12, KRT20, KRT27, LAPTM5, LEPR, LGALS2, LGALS4, LRIG3, LRP1, LRRC66, LVRN, LYPD8, MEF2C, MGST2, MME,
MUC13, MYO3A, MYO7B, NAV3, NCCRP1, NLRP6, NPY, NRN1, NT5E, OSR2, OTOP1, OTOP3, PAX9, PDYN, PELI2, PGM5, PIGZ, PLXNA4, POSTN, PPBP, PRAP1, PSCA, PTH1R, PTHLH, PTPRH,
PTPRN2, PTPRR, RANBP3L, RASGRF2, RCN3, RNF150, RUNX3, SELP, SERPIND1, SERPING1, SHISA6, SLC17A6, SLC25A21, SLC2A14, SLC2A3, SLC9A2, SLC9A4, SMAD9, SORCS2, SPTSSB, SRGN, STAC, SYCN, SYT7, SYTL2,
TCF23, TENM3, TFF2, TFR2, THSD7A, TMEM45A, TMIGD1, TMPRSS11E, TMT1B, TNFSF4, TNXA, TNXB, TRIM71, TTN, TWIST1, TWIST2, UTS2, UTY, VSIG1

Gene list: Acinar control comparison analysis RNA-seq data
